# PD085894

Organism: Homo sapiens
Source: Probes & Drugs

Targets (9):
- PDE10A (phosphodiesterase 10A): biochemical pActivity 8.83; cellular pActivity 8.83
- PDE2A (phosphodiesterase 2A): biochemical pActivity 6.46; cellular pActivity 6.46
- PDE5A (phosphodiesterase 5A): biochemical pActivity 5.64
- PDE6A (phosphodiesterase 6A): biochemical pActivity 5.75
- PDE6B (phosphodiesterase 6B): biochemical pActivity 5.75
- PDE6C (phosphodiesterase 6C): biochemical pActivity 5.75
- PDE6D (phosphodiesterase 6D): biochemical pActivity 5.75
- PDE6G (phosphodiesterase 6G): biochemical pActivity 5.75
- PDE6H (phosphodiesterase 6H): biochemical pActivity 5.75
